MNX1 (motor neuron and pancreas homeobox 1)
Homo sapiens, ChIP-Atlas target genes

Method: ChIP-seq peaks within 1 kb of the transcription start site, averaged over public experiments; at most 1,000 genes are listed

Genes ranked by mean peak score (1000):
NPAS4, IQSEC3, XKR7, RAB37, CPLX2, HTR5A, INSM2, BARHL1, CHGB, POP5, RANBP3, CELSR3, NTSR2, L1CAM, GLRA1, CBFB, ENOSF1, SNAP25, SETD2, MORC4, GCFC2, KATNA1, LHFPL5, ABCC6, CCDC92B,
EPHA10, MAPK8IP2, PTPRS, LEMD3, ZSCAN30, SCRT2, SRRM3, DTD2, HEMK2, SLC38A9, HPCA, H4C12, UNC80, STX16, CHKB, MTF2, ATIC, EXD1, CHP1, PMS2, AIMP2, CHRNB2, AATF, KCNK12, ANKRD36C,
IKZF3, MED23, NOC3L, RNF130, TIGD1, EIF4E2, MFF, CCDC88A, SCRT1, SCFD1, PET117, KAT14, NSFL1C, RBM28, MMP24, RABGGTA, PEX3, ADAT2, PPP1R3C, METTL9, HES3, NRL, PUM2, VGF, SEZ6,
DNAJC6, UBE2Q1, ABT1, HEATR5A, SLC7A6OS, PRMT7, PSMF1, HBQ1, KLF11, OGDHL, CCNL1, HECTD1, DDX1, CMTR2, LRRC59, HDDC2, GTF2H3, EIF2B1, PLEKHM3, DHRS4L2, ANKRD36, EIF4A3, LTV1, STX18, SLC12A5,
FAM227B, DTWD1, CDIP1, HDAC2, STK25, E2F6, NBPF1, EPM2A, CERS6, NHLRC1, DCAF11, TSEN15, KDM3A, RFC1, ANKAR, RPL31, AGPS, PHF1, RBM18, MRRF, TMEM106B, H4C11, SLC25A21, KANSL3, GTF3A,
POLE4, MOB4, DYNLT2, ERMARD, RBM45, MIPOL1, SLC44A1, PHF3, DCP1A, RMDN2, TMEM14B, ZNF337, ZNF530, HMGA1, CHRM4, SLC35A3, C14orf119, ACIN1, WTAP, SOD2, GDAP1L1, NCOA5, GPCPD1, CNPY3, ODC1,
FILIP1L, PKP4, CCDC148, VTA1, NMBR, NPPB, PGRMC2, GDI2, POLR3E, PCNA, COPS8, XYLB, TBCD, GTF3C3, PTPRN, HDAC4, TDRD7, PGBD5, NUBP1, FANCL, NEURL2, CTSA, EAPP, MARCHF4, GRM1,
PKIG, ACAD9, ANAPC11, ALYREF, MRPL44, STK4, ACTL6B, LAMP1, THUMPD2, POLR1H, RANBP2, PTDSS1, MTERF3, WDR35, LMCD1, UGGT1, ENO1, EBAG9, USP14, LUC7L, RAD54L2, NOL7, PIK3R3, VAPB, TENT4A,
KCTD18, TMEM242, FOXJ3, OXSM, NGLY1, DPY19L4, MTRNR2L2, TMX3, TCAIM, SNRPB2, CCDC102B, PNPT1, FITM2, ZNF84, SP5, NAA20, ADGRG6, MRPS23, EFCAB13, TBC1D13, LRP2BP, GTF2H2C_2, GTF2H2C, ANKRD37, MRPL38,
C6orf89, STAT3, G2E3, SVOP, NUF2, MARCHF7, LRRC37A3, SEC23A, ZC3H6, ZNF451, CEP295, ACTR5, PCK2, TINF2, BRMS1L, SAR1B, RRN3, PSMD3, TMEM186, PMM2, DHDDS, NCOA3, NABP1, SCAND1, STMN3,
TRMT6, MCM8, RTF2, ANK1, ARFGAP3, ATP5F1E, ERLIN1, TTPAL, ZFYVE27, VSNL1, ZSWIM7, TTC19, MFAP3, FAM114A2, SCGN, TMEM230, FAM177A1, RRP1B, IARS1, HSF2BP, TARS3, RETREG2, CNPPD1, PTP4A2, IPO4,
EIF2D, PDE1C, STAT1, PRKDC, MCM4, WDR36, USPL1, HMGB1, AHI1, USP4, LATS1, PIGU, FRA10AC1, RSPH3, EVI5, TEFM, ACSL3, SMARCD2, DNAJC10, LSM2, ATRN, GINS1, COPS6, RMND5A, MTIF2,
GRIA2, CTNNB1, SLC39A3, POLR2C, VRK2, POLR2J3, ZNF219, NDUFAF5, ESF1, SPTSSA, PALB2, DCTN5, ZGPAT, ARFRP1, SRGAP1, SLC25A13, SAYSD1, CACYBP, ANKEF1, COPS7B, CNTRL, C5, GOT2, TRIP4, CCDC83,
GORASP2, SLC25A36, FOXN2, AKAIN1, MIA2, PPP4R3B, TRMT61B, HAAO, CHAMP1, PLD6, TDP2, CFL2, ACOT13, MRTFB, CHGA, RAD50, PYURF, PIGY, HERC3, FEM1C, RAB5IF, MRPS31, PTPN4, SMIM26, HSPE1-MOB4,
HSPE1, HSPD1, DIABLO, CSTF1, AURKA, CUL7, CASC3, ANKRD36B, KIZ, ARL5A, ABCF1, GCA, FAAH, PPP1CB, ERCC5, EEF2K, MMAA, ZNF23, ZNF341, BCL7C, LDAH, CLK1, ALG1, MPHOSPH6, EFTUD2,
DNAAF19, SRSF11, LRRC40, MRPL21, IGHMBP2, SUN2, HIBCH, ARL6IP1, SGF29, CTNNBL1, SMAD5, SMIM8, ARL2BP, RAB3C, GOPC, CTR9, UBE2V2, RBM12, CPNE1, FMNL3, WASHC4, DHRS4L1, CPPED1, CCDC59, ATG16L1,
THNSL1, KIAA1958, HSDL2-AS1, CEP68, AP3S2, TMEM222, SUPT3H, SRSF6, TTLL4, MRPL40, HIRA, ATP7B, ALG11, EIF2S2, BCL7B, MTRNR2L8, HNRNPF, PMVK, GTF2H2, FZD5, ZNF644, ROMO1, NFS1, MDP1, GMCL1,
NDUFAB1, CBFA2T2, ZCCHC3, RBP4, RAB4A, DDX18, IFT38, ARPP19, SNX5, MGME1, USP40, SF3A3, PCMTD2, KIAA1586, CKLF-CMTM1, CKLF, THUMPD1, CPQ, TM9SF1, SNRPB, CTDSPL, AHCY, WFDC3, MARCHF8, DNTTIP1,
TRIM44, MRPL3, WDHD1, TSPAN10, SOCS4, NPLOC4, CCN2, SLX4IP, RALGAPA2, SLBP, SLC25A10, RBL1, TMX4, HEXA, G6PC3, VARS2, SRP54, FBXO4, TTC4, MTHFD1L, GATAD2A, VPS16, PCED1A, DSTN, BFSP1,
EIF2B3, SLC35F5, ZNG1B, AAR2, USP37, CNOT9, AGT, MTMR2, DNAH14, COMMD1, CCT4, CPNE4, CCDC43, AARS2, MOGAT1, ZCCHC7, ABCA3, RPS7, ZFR, USP42, FAABTP, WDR45B, RNASEH1, CRNKL1, CFAP61,
CDK5RAP1, FRG1, ACOT1, SRSF1, GARS1, RWDD1, ZC3H15, DLC1, ARHGEF12, TACO1, SMIM14, SDHAF3, WDSUB1, HM13, NRF1, NOL11, UBR4, DBI, C2orf76, ASCC3, AGK, KMT2C, SCAF11, OPA1, GGA2,
TOMM34, RMND1, BIRC2, DCPH1, IST1, GBE1, RABL2B, NME1-NME2, NME1, TCFL5, TUBGCP3, ZNF501, TATDN3, RDH14, PRKAB2, NSL1, GEMIN7, CHD1L, HAPSTR1, APMAP, MCUR1, WASHC2C, USP32, ANO10, ABHD5,
ACYP2, SPAG16, MED31, DHX40, CEP192, C17orf100, NSUN5, ATR, SNX17, EIF2B4, CRLS1, MAN1A1, NFKBIA, ZNF292, PDRG1, ZSCAN26, SAAL1, DIAPH1, MLLT1, CCDC107, TRIM67, TP53RK, DR1, THOC3, SNF8,
MTHFS, PSMD7, POLR1B, ASNSD1, ASDURF, NET1, IRF9, EBPL, COCH, RIF1, DCAF10, RNMT, MIMS1, XRN2, PYGB, BRIX1, YAE1, STXBP6, CLTC, GFPT1, FAM162A, MIX23, TRDMT1, SEC24A, NT5C,
AGMAT, WRNIP1, ZNF770, NFAT5, AVPI1, NT5DC1, FERMT1, CEP135, SRPK1, ZNF248, SNRPD1, PSMD9, HPD, UFL1, ITGB1BP1, CPSF3, CWC25, BIRC6, NHEJ1, SST, APOB, MPHOSPH10, MCEE, LYPLAL1, XPO5,
PRRT1B, POLH, EEA1, DHRS4, ZNG1A, THAP9, SEC31A, PDE4C, PARL, XTBD1, TRPC4AP, NUDT4, MBIP, ZNF280D, ZNF184, THUMPD3, INPP1, COG2, RSAD1, ERLEC1, ASB3, WDFY1, CSE1L, ESCO1, URGCP,
UBE2D4, TSN, SMPDL3A, RGPD8, RGPD6, RGPD5, PIGF, CRIPT, CLVS1, AMZ2, STEAP1, RAP2B, MTX2, FANCD2, CDC73, EIF3D, FUS, PSME4, PHOSPHO2, CFAP210, WASHC1, MTHFD2, DENND4A, TEX10, PFN2,
METTL5, ZYX, TASOR, REX1BD, FAM131B, DCP1B, SURF6, DYNLRB2, CDCA7, SCG3, HUS1, DCK, TVP23B, SPNS1, BICDL1, PEDS1-UBE2V1, PEDS1, LACC1, HOMEZ, CCDC122, SPOP, SLC30A6, FTCDNL1, TDRKH, SEC14L1,
FAM133B, CYB5R4, CRBN, AKAP9, LAP3, TOB1, RPL37, MTERF1, C2CD5, YTHDF1, FAM120B, ZNF76, NME6, ZNG1E, AMBP, STAG1, ADAM17, TENT4B, NCK1, KIF16B, AGFG1, PSMD12, LAMTOR5, SLC35B3, RPS15A,
PMS1, ORMDL1, MKS1, GNPNAT1, BUD13, CLN5, CD302, ZNF783, TTC7A, MCFD2, C10orf88, CYP27A1, PSME3, TOMM5, RWDD3, NCKIPSD, H4C15, H4C14, GOSR2, EPHX2, CBX1, HMGN3, HEXB, EXOC2, PIKFYVE,
ARL8B, ARL14EP, TMEM181, TMEM169, PECR, TF, GNPDA2, C17orf75, TAF1B, OPRM1, ZNF721, PIGG, METTL8, GTF2E2, FANCA, DCAF17, CSNK2A1, BPTF, TMEM41A, CIMIP6, TUT7, TOP1, PHLDA1, ZFP1, POLR2D,
NOP14, LIMS1, GRK4, YWHAB, SEZ6L2, CISD1, ASPHD1, TBC1D5, DNAJC11, RNF149, HLCS, VCPKMT, SOS1, NUDT15, LRRC58, LDHA, C1orf53, SEH1L, NUP50, H1-4, ERN1, FAM228B, CAMLG, VPS37A, PCNX4,
CNOT7, BTG3, ATG7, FBXO33, NINL, COQ9, CIAPIN1, UTS2B, UCHL5, TIGD2, SGO2, RO60, PPIL4, CCDC50, TTC21B, BNIP3, ALG10, CMTR1, PTP4A1, PLS1, ZSCAN12, USP31, RSL1D1, PHACTR2, DIS3L2,
MAPK1IP1L, FGGY, EDEM2, SARAF, RNF43, MRPS5, ITPRID2, ALDH3A2, ADK, NAE1, ISOC1, EIF1, NCOA4, AMACR, TTI1, RPRD1B, NDUFV2, MRPL58, MAP1LC3B, HBS1L, FBXO31, CDC27, ANKRD46, KDM1A, ERI1,
ZNF26, TRIM37, PLOD2, KPNB1, PGBD2, MRPL39, MANBAL, DSP, ATP5MC3, TSEN54, IFNGR1, CASKIN2, ZBTB45, NDUFA12, KRI1, CCDC138, TOP3B, MICU2, FAM3C, SLC36A4, ATG10, TAF3, ING5, DDX19A, CD274,
SMC5, PRKRA, PJVK, ZNF425, ZNF398, PDS5A, DNAJC25-GNG10, DNAJC25, SERPINB1, LONP1, CATSPERD, ACBD6, ZBTB9, TPK1, DUS1L, UBFD1, TRIM33, EARS2, SGK3, ESYT3, ASB6, ZCWPW2, CAB39, AZI2, SLC9B1,
SLC45A4, POGK, OSBPL8, HINT3, SMARCAL1, SF3A2, RUVBL1, RBBP9, PLEKHJ1, PDHB, EEFSEC, TMEM9, FBXO48, APLF, TRAF6, RAG1, PRMT5, CHMP4B, TXNDC15, SPRYD4, PTPDC1, CEP83, ZNF843, VAMP5, UBOX5,
SLC40A1, FASTKD5, DARS1, ATXN2L, NDUFA10, INSIG2, CCDC68, SECISBP2, CGRRF1, RPL5, DNMT3A, MMUT, CENPQ, ALKBH3, UBE2D3, CISD2, ZKSCAN2, P4HA1, NAGK, SRP68, RLF, BPHL, PAH, SUMF2, SCAPER,
GXYLT1, CDC16, PGCKA1, LOC112694756, CFDP1, TXNIP, SACK1D, FKBP1A, CYCS, PCYOX1, HERPUD1, C7orf25, VWC2L, PHF20, CUL9, ZNG1C, TRMU, TMSB10, SCAMP5, GADD45A, FOXRED2, ATP6V1B2, SMPD3, SDCBP, ASXL1,
STAM2, CPE, STAMBP, SRSF10, RFESD, FIGNL1, YTHDC1, WDR43, TXNDC11, MRPL16, HIGD1A, COPS7A, AIG1, ADIPOR2, UNC50, TNKS2, COA5, THOC1, PPP4R3A, TANK, LTBR, ZNF3, TMEM182, SLC67A2, CFAP20
